microRNA set: phosphatidylinositol-3,5-bisphosphate 3-phosphatase activity (GO:0052629)
Species: Homo sapiens
Database: miEAA, GO Annotations indirect mature

microRNAs (192):
hsa-miR-548c-5p, hsa-miR-6849-3p, hsa-miR-548n, hsa-miR-7113-3p, hsa-miR-548aj-3p, hsa-miR-2467-3p, hsa-miR-3688-5p, hsa-miR-30c-2-3p, hsa-miR-548d-5p, hsa-miR-548ak, hsa-miR-7106-5p, hsa-miR-548ar-5p, hsa-miR-127-5p, hsa-miR-1180-5p, hsa-miR-34a-5p, hsa-miR-10a-5p, hsa-miR-3128, hsa-miR-6884-3p, hsa-miR-6084, hsa-miR-106b-3p, hsa-miR-497-5p, hsa-miR-3689c, hsa-miR-5189-3p, hsa-miR-548x-3p, hsa-miR-92b-3p,
hsa-miR-4255, hsa-miR-130b-3p, hsa-miR-1914-3p, hsa-miR-6857-3p, hsa-miR-548h-5p, hsa-miR-423-5p, hsa-miR-548aq-3p, hsa-miR-125b-5p, hsa-miR-548j-3p, hsa-miR-3977, hsa-miR-6736-3p, hsa-miR-1273h-5p, hsa-miR-6847-5p, hsa-miR-4761-5p, hsa-miR-4531, hsa-miR-888-3p, hsa-miR-190b-5p, hsa-miR-103a-3p, hsa-miR-3689a-3p, hsa-miR-6513-5p, hsa-miR-4310, hsa-miR-6509-5p, hsa-miR-5194, hsa-miR-548aw, hsa-miR-3908,
hsa-miR-548bb-3p, hsa-miR-485-5p, hsa-miR-545-3p, hsa-miR-6799-5p, hsa-miR-1306-5p, hsa-miR-548g-5p, hsa-miR-20a-5p, hsa-miR-3611, hsa-miR-16-5p, hsa-miR-559, hsa-miR-6883-5p, hsa-miR-383-3p, hsa-miR-19a-3p, hsa-miR-548ah-3p, hsa-miR-124-5p, hsa-miR-27b-3p, hsa-miR-4439, hsa-miR-4694-3p, hsa-miR-548bb-5p, hsa-miR-7848-3p, hsa-miR-5703, hsa-miR-548ay-5p, hsa-miR-548i, hsa-miR-891a-3p, hsa-miR-548o-5p,
hsa-miR-15a-5p, hsa-miR-4434, hsa-let-7e-5p, hsa-miR-548ax, hsa-miR-548ab, hsa-miR-3136-5p, hsa-miR-548am-3p, hsa-miR-4768-3p, hsa-miR-93-5p, hsa-miR-665, hsa-miR-3188, hsa-miR-595, hsa-miR-548a-5p, hsa-miR-3122, hsa-miR-6873-5p, hsa-miR-548f-5p, hsa-miR-1301-3p, hsa-miR-7114-3p, hsa-miR-409-3p, hsa-miR-4516, hsa-miR-7973, hsa-miR-548ae-5p, hsa-miR-136-5p, hsa-miR-103a-2-5p, hsa-miR-548au-5p,
hsa-miR-548x-5p, hsa-miR-548as-5p, hsa-miR-124-3p, hsa-miR-548ap-5p, hsa-miR-214-5p, hsa-miR-490-3p, hsa-miR-887-5p, hsa-miR-376a-5p, hsa-miR-196a-3p, hsa-miR-32-5p, hsa-miR-7977, hsa-miR-6752-3p, hsa-miR-548ae-3p, hsa-miR-548w, hsa-miR-92a-3p, hsa-miR-4501, hsa-miR-6514-3p, hsa-miR-218-5p, hsa-miR-106b-5p, hsa-miR-30c-1-3p, hsa-miR-20b-5p, hsa-miR-3913-5p, hsa-miR-219a-1-3p, hsa-miR-1295b-5p, hsa-miR-548aj-5p,
hsa-miR-107, hsa-miR-221-5p, hsa-miR-6848-3p, hsa-miR-19b-3p, hsa-miR-548b-5p, hsa-miR-195-5p, hsa-miR-4257, hsa-miR-1912-3p, hsa-miR-302f, hsa-miR-6779-5p, hsa-miR-181a-5p, hsa-miR-6811-3p, hsa-miR-6722-5p, hsa-miR-548d-3p, hsa-miR-519d-3p, hsa-miR-324-3p, hsa-miR-4524b-5p, hsa-miR-424-5p, hsa-miR-6843-3p, hsa-miR-548z, hsa-miR-145-5p, hsa-miR-646, hsa-miR-1225-3p, hsa-miR-30b-3p, hsa-miR-6838-5p,
hsa-miR-548h-3p, hsa-miR-450a-1-3p, hsa-miR-1468-3p, hsa-miR-548q, hsa-miR-6866-5p, hsa-miR-4513, hsa-miR-6780a-5p, hsa-miR-7157-5p, hsa-miR-99a-5p, hsa-miR-6785-5p, hsa-miR-4636, hsa-miR-943, hsa-miR-3689b-3p, hsa-miR-15b-5p, hsa-miR-3943, hsa-miR-106a-5p, hsa-miR-6513-3p, hsa-miR-6884-5p, hsa-miR-361-3p, hsa-miR-548ac, hsa-miR-7974, hsa-miR-548ad-5p, hsa-miR-8073, hsa-miR-6855-3p, hsa-miR-6738-5p,
hsa-miR-6730-3p, hsa-miR-149-3p, hsa-miR-548j-5p, hsa-miR-548aq-5p, hsa-miR-6716-5p, hsa-miR-503-5p, hsa-miR-382-5p, hsa-miR-193b-3p, hsa-miR-8066, hsa-miR-17-5p, hsa-miR-4728-5p, hsa-miR-6808-3p, hsa-miR-548y, hsa-miR-877-5p, hsa-miR-4524a-5p, hsa-miR-548am-5p, hsa-miR-6788-5p
